BL894 (PAFAH1B1)
Homo sapiens, Harmonizome dataset NURSA Protein Complexes

Set type: protein complex
Association: protein-protein complex associations by identification of protein in complex recovered using IP-MS
Measurement: protein complex by immuno-precipitation followed by mass spectrometry

Genes (56):
ACTG1, ACTG2, CLTC, CLTCL1, CNOT1, CNOT12, CRBN, DCD, DDX17, EEF1A1, EEF1A2, EEF1G, EIF4A3, ELOC, EPRS1, FASN, FHL3, FLNA, GCN1, GEMIN5, HIP1, HIP1R, HNRNPM, HNRNPU, HSP90AA1,
HSP90AB1, HSPA1B, HSPA2, HSPA5, HSPA6, HSPA8, HSPB1, IARS1, LOC100128429, LOC100132891, MATR3, MIOS, MVP, MYH9, NSD3, PCMT1, RUVBL1, SHMT1, TRIP11, TUBA1C, TUBA3E, TUBB, TUBB2A, TUBB4B, TUBB6,
TUBB7P, UBQLN4, UBTF, VARS1, VIM, XRCC6
